Gene list: LN-382
Species: Homo sapiens
Database: Enrichr library DepMap WG CRISPR Screens Broad CellLines 2019
Set type: genes whose CRISPR knockout reduces the fitness of a cancer cell line
Resource: https://depmap.org/

Genes (294):
TEPSIN, TEAD4, OGFR, MRM2, SLBP, TRUB2, ABT1, H2BC21, SSB, FAAP20, ELAVL1, DPH1, YWHAZ, LIMS1, SP2, THUMPD1, GCSH, ZFR, ZNF629, KLHDC8A, SIGMAR1, GPI, RANBP3, RBSN, PPIAL4D,
AGBL4, KIF20A, ACOT12, MYL12B, H2BC15, PDCD6IP, BAZ1B, SMUG1, COQ5, DHX35, COA6, MSL1, MRPL22, MEX3A, ADAT3, CCNL2, CYP27B1, LST1, RHEB, SLX1A, CTDNEP1, MRPS28, PPIAL4G, LINC02875, MRPL24,
DPH2, USP17L5, TIPRL, ARPC2, SKIC2, RFFL, CIT, KPNA6, NPIPB6, UBE2C, SPDYE1, TAF1A, PIP5K1A, SLC4A5, HEATR3, NDUFAF7, GPATCH1, TWF1, BRD2, USE1, MRPL23, MYL6, ARMC5, RPUSD4, RFC1,
TIPARP, LUC7L2, ARID3A, H1-4, ILK, COMMD8, SRD5A3, POLR1G, MAPKAP1, GPR137, PTMA, MRPS2, PTRH1, POLE4, CR1L, CCS, ASF1A, DOLPP1, ELOF1, SV2A, WARS2, CCP110, UTP6, FASN, KCNA10,
SLC25A37, PCED1B, CNOT11, ATP2B1, COA5, CCDC78, GGNBP2, FCGR1BP, TMEM127, VPS4A, KIF18B, HNRNPUL2, PAQR6, H2BC3, OPA1, FAM219A, VPS45, PHF23, NAGLU, EPS8L3, NDUFS1, TFAP4, CEP55, XRCC1, TRAF2,
NDUFS3, FOXF2, TLCD1, LARP1, RNASEH2A, JUN, GLRX3, WWTR1, PPME1, MCRS1, WASHC3, DDX19B, CTC1, INTS12, NSMCE4A, TMEM240, BCAN, ATP5MG, WDR83OS, RPL13A, LMNA, CENPP, ASF1B, SLC25A22, CASC3,
AAAS, H2BC18, KIT, LCN10, CDK4, LTB4R2, CEP68, PALB2, TVP23C, ARMC6, CHTF18, RAB5C, KRT18, C19orf25, CD2BP2, SLC31A1, PEF1, MTRF1L, OSBP, UBALD1, KRT6A, NCOA4, PDGFRB, BRAT1, EFR3A,
BRD8, ANKRD17, SNRPB2, ZZZ3, SUCO, SPRING1, EMC2, SEPHS1, GPR61, STN1, ECT2L, MRPL51, CHTOP, TRMT61A, ANKS6, TRMT6, GOLGA8R, RPL22L1, FOXK1, CYFIP1, MT2A, CTU1, PRAMEF5, PLEKHN1, UBAP2L,
GABPB2, WASHC5, SLX9, SCNM1, CHLSN, TMEM82, CIAO2A, ZNF658, CLK2, FSAF1, UBE2Q1, TSSK3, KIF2C, UBE2J2, FOXF1, HNRNPCL1, ATP5PO, OBP2A, ZC3H11A, PSMD9, DDN, EP300, PDCL, PRUNE1, PAGR1,
UPF3A, UBE4B, IGSF3, MRPL44, C3orf38, DOCK7, BOLA2, SOCS3, PCSK9, KRTAP10-9, RPUSD3, ZBTB7A, RPP25L, MTRNR2L1, PARN, PTDSS1, DDX28, MARK2, MAP1LC3B, VCL, PYURF, OR10C1, LSM10, NPIPA5, ANKRD11,
NSUN4, GTF2I, E2F3, LARP4, ALG12, CS, GTF2H2, SLC16A5, BBLN, TEAD3, STRA13, FDX1, C6orf15, ATG9A, TRIT1, DSCC1, ATP5F1A, HSP90AB1, PSAT1, MINDY1, PARVA, PEX11B, FOSL1, POLE3, MPHOSPH6,
MED27, ZNF511, ZC3H10, CYB5R4, NUFIP1, PROCA1, H2AC18, PRAMEF17, KDSR, TM7SF2, SGPP1, EAF1, ANKRD52, HJV, KMT5A, FLII, USP17L12, RB1CC1, CENPL
